# SAT

Organism: Homo sapiens
Source: Harmonizome dataset COSMIC Cell Line Gene Mutation Profiles
Set type: cell line
Association: gene-cell line associations by mutation of gene in cell line
Measurement: gene mutation by data aggregation

cell line derived from -666 (Catalogue of Somatic Mutations In Cancer)

Genes (520):
ABCA5, ABCB8, ABCC3, ABCC9, ABCD3, ABL2, ACO2, ADAM18, ADAMTS15, ADAMTSL3, ADGRA1, ADGRB3, ADNP, ADRB1, AK5, AKAP12, ALDH18A1, ALDOA, ALOX12, ALPK3, AMIGO1, ANKHD1-EIF4EBP3, ANKRD36, ANKRD36C, ANKRD62,
ANLN, ANOS1, AP1AR, APBA3, APOD, APPL2, ARAP1, ARHGAP32, ARHGAP44, ARHGEF10, ARHGEF11, ARHGEF26, ARHGEF6, ARSF, ASPDH, ASPM, ASXL1, ATL3, AURKC, BAHCC1, BEND4, BMP1, BMP2KL, BNC2, BTBD7,
BTBD9, BTK, C1QTNF1, C2CD3, C6, CACNA1C, CACNA1G, CAPN8, CARD10, CASR, CBY1, CCDC175, CCDC90B, CCN4, CD276, CD46, CDH26, CDH6, CENPW, CEP170B, CEP70, CES1, CFHR4, CHRNB3, CILP2,
CLCA1, CLCN7, CLIC4, CLIC5, CNN2, CNOT4, CNTN5, CNTN6, COL11A1, COL4A4, COL9A2, COPA, COPS2, COQ8A, CPD, CPNE5, CRELD1, CRPPA, CSF2, CSF2RB, CSRNP3, CTNNA2, CTSF, CYLC2, CYP4F2,
DBNDD1, DCAF11, DCLRE1A, DCXR, DDHD2, DDI2, DENND4B, DERA, DGKH, DHRS13, DHX36, DLEC1, DNAAF19, DNAH11, DNAH2, DNAJC10, DNAJC12, DNASE1L3, DOCK11, DPH5, DPH6, DPYD, DRC5, DRGX, DSCAML1,
DTHD1, DYDC1, DYNC1H1, EFCAB5, EFEMP2, EGFR, EHHADH, EIF4EBP3, EIF4ENIF1, ELOA2, EML5, ENPP2, EP300, EPB41L1, EPB42, EPHA4, ERAL1, ERCC2, ERICH6B, ERN2, ESRP1, ETV1, FAM151A, FAM161A, FAM171A1,
FAM180A, FAM47A, FARP1, FAT3, FBXL20, FBXW8, FLG, FN3K, FOCAD, FOXN2, FOXO1, FRAS1, FRG1, FSIP2, FUCA1, FUT5, GABRB2, GATAD2B, GIGYF2, GINS4, GJB6, GLI1, GMDS, GOLIM4, GOLM1,
GP1BA, GP9, GPR151, GREB1, GRINA, GRK7, HARS2, HEATR1, HERC2, HIBCH, HIRIP3, HLCS, HMMR, HNF4A, HOXB13, HOXD12, HPS4, HPSE, HRNR, HTR3B, IFITM3, IFT88, IGFN1, IKBIP, IL23R,
INPP5D, INSRR, INTS1, IRF2, IRGQ, ITGA6, ITGA8, ITPR3, ITSN2, JADE2, KANK1, KATNB1, KCNJ11, KCNK1, KDM4C, KHDRBS2, KHSRP, KIF1B, KIF3C, KIF9, KIR3DL1, KLK2, KNDC1, KRT13, KRT2,
KRT80, KTN1, LAMA2, LARGE2, LMNTD1, LNPK, LOC342541, LRRC1, LRRC14, LRRC15, LRRC63, LTBP4, LY75, LYPLAL1, LYST, LYZL2, MAEA, MAGEB17, MAN2B1, MAP2K3, MAP3K1, MAP3K13, MAP6, MAPK3, MAPK4,
MAPK7, MATCAP2, MC5R, MCMDC2, MED23, MED24, MEFV, MEGF11, MKNK2, MMP27, MOCOS, MOCS1, MORN2, MPP3, MRPL33, MRPS14, MSH6, MTMR14, MUC12, MUC19, MUC4, MVB12B, MYCBP2, MYH2, MYO15A,
MYO3B, MYO7B, MYOM3, MYORG, MYOZ2, NACA, NAGK, NAV1, NBEA, NCAPG2, NCAPH, NCDN, NDUFAF1, NECAB1, NECTIN4, NHERF4, NKTR, NLRC3, NMS, NOS3, NRG2, NRP2, NTN5, NTRK3, NUP153,
NYNRIN, OBSCN, OGDHL, ONECUT2, OR2T11, OR4A15, OR4D1, OR51G1, OR52E8, OR6C65, OR6K6, OTOF, OTOGL, PACS1, PADI1, PALM2AKAP2, PALMD, PARP14, PAX2, PBRM1, PCDH1, PCGF6, PCNT, PEG3, PEX1,
PFAS, PGAP6, PHIP, PHKG1, PI4K2B, PIGW, PITPNM2, PIWIL4, PKD1L3, PLA2G15, PLA2G4E, PLCB2, PLCB4, PLCE1, PLEC, PLEKHA4, PLEKHA8, PMVK, PODXL, POLE, POTEH, PPFIBP2, PPP1R9A, PPP6R1, PRKCQ,
PROKR2, PRORP, PSAPL1, PTCD1, PTGS2, PTPN14, PTPN9, PTPRD, QTRT2, RAD23B, RAD51, RAI14, RALBP1, RASAL1, RASGRP1, RBM23, REEP1, REST, REV1, RFC1, RNF157, RNF168, RNF213, RRAGA, RTKN,
RYR3, S100A1, SACK1D, SARS1, SATB1, SATB2, SAV1, SBNO2, SCAP, SCN10A, SCN5A, SDK1, SEC14L2, SEC22A, SEZ6L, SF1, SGK2, SHISA6, SLC10A2, SLC12A6, SLC20A1, SLC27A5, SLC37A1, SLC39A12, SLC45A1,
SNED1, SNRNP35, SNTG2, SNX5, SORBS2, SP8, SPAM1, SPATA17, SPHK1, SPRTN, SPTBN4, SPZ1, SRCAP, SRRM2, STAG3, STAT5A, SUMO3, SUOX, SUPT6H, SVEP1, SYDE2, SYNC, SYNM, SYNPO, SYTL5,
SZT2, TAF1L, TAF3, TCF7L2, TCOF1, TENM2, TEP1, TFB2M, TGFBR2, THY1, TIMCC, TJP1, TLN1, TMC5, TMEM131L, TMEM132A, TMEM132D, TMEM168, TMEM25, TMEM52B, TMEM67, TNC, TOP3B, TOR1A, TP53,
TRAPPC9, TRIB1, TRIM16, TRMT11, TRMT2A, TRPM2, TRUB1, TSHR, TSPAN5, TSPEAR, TTC24, TTC5, TTLL8, TTN, TUBGCP3, TUBGCP4, TUBGCP6, TUT4, UBAP2, UBE2Q2, UBIAD1, UBXN8, UEVLD, UFD1, UGT2B11,
UHRF2, UNC13C, UNG, URB1, USP42, USP7, UTP18, VEGFB, VPS13C, VRK3, VWA3B, WDR11, WDR12, WDR27, WDR4, WDR6, XIRP2, XPNPEP2, YIPF7, ZBTB49, ZCCHC9, ZEB2, ZFP57, ZFR2, ZIM2,
ZMIZ1, ZMYM3, ZNF112, ZNF154, ZNF169, ZNF184, ZNF20, ZNF200, ZNF263, ZNF318, ZNF396, ZNF462, ZNF484, ZNF518A, ZNF585A, ZNF594, ZNF677, ZNF750, ZNF788P, ZNG1A
